# abnormal ocular fundus morphology

Organism: Mus musculus (genes given as human orthologs)
Source: Harmonizome dataset MPO Gene-Phenotype Associations
Set type: phenotype
Association: gene-phenotype associations from phenotyping studies of knockout mice
Measurement: association by various assays depending on phenotype

any structural anomaly of the posterior concave interior of the eye, consisting of the retina, the choroid, the posterior segment of the sclera, the optic disk, and blood vessels, visible by an ophthalmoscope (Mammalian Phenotype Ontology, MP_0002864)

Genes (454):
ABCA4, ABCC6, ACER1, ACTN4, ADAM15, ADAM17, ADGRF5, ADRB2, AGTPBP1, AHI1, AHR, AIFM1, AIPL1, AIRE, ALCAM, ALDH16A1, ALDH1A3, ALKBH1, ALMS1, ANGPT2, ANGPTL4, ANKRD11, ANPEP, AP3D1, APAF1,
APOE, ARHGAP25, ARHGAP35, ARHGEF15, ARL3, ARL6, ASCC3, ASIC2, ASIC3, ASNS, ASPA, ATOH7, ATP1B2, ATP8A1, ATP8A2, ATXN7, B4GALNT3, BARHL2, BBIP1, BBS1, BBS12, BBS2, BBS4, BBS5, BCAR3,
BCL2, BEST1, BHLHE22, BHLHE23, BLOC1S4, BLOC1S5, BMP4, BMP7, BMPER, BMPR1B, BSN, C1QTNF5, CABP4, CACNA1F, CACNA2D4, CASP3, CASQ2, CBS, CCDC66, CCDC88A, CCL13, CCND1, CCR2, CD320, CD46,
CDH13, CDHR1, CDKN1B, CDKN1C, CDKN2A, CEP290, CEP41, CFAP36, CFH, CHM, CHSY1, CISD2, CLCN2, CLCN3, CLCN7, CLIC4, CLK1, CLN3, CLN6, CLN8, CNGA3, CNGB1, CNGB3, COL18A1, COL2A1,
COL4A1, CP, CPAP, CRB1, CRB2, CROCC, CRX, CSNK2A1, CTNS, CTSD, CX3CR1, DAB1, DCBLD2, DCC, DDIT4, DLL4, DMD, DNAJC5, DNASE1L2, DOT1L, DSCAM, DSCAML1, DTNBP1, E2F1, EFEMP1,
EGFL7, EGFLAM, ELK4, ELOVL4, ENPP1, EPAS1, EPB41L5, ERC2, ERCC6, ERCC8, F3, FAM117B, FAM151B, FASLG, FAT1, FAT3, FBXO11, FBXO7, FGF10, FH, FIGN, FKRP, FOS, FOXD1, FOXE3,
FOXF2, FOXG1, FOXN4, FREM1, FSCN2, FST, FZD4, GAS1, GDF11, GDF2, GDF6, GJA10, GJD2, GJE1, GLI3, GNAT1, GNAT2, GNB3, GNGT1, GNPAT, GNPTAB, GPHN, GPR143, GPR34, GRHL3,
GRIP1, GRK1, GSK3A, GSR, GUCA1A, GUCY1A1, GUCY2D, H2AX, HES1, HES5, HPS1, HPS3, HPS4, HR, HS2ST1, HS6ST1, ICAM1, IL18, IL6, INS, IRX5, IRX6, ITGA6, ITGB2, ITGB3,
ITGB5, KDM2B, KDM4D, KITLG, KL, KLHL20, KXD1, L1CAM, LAMA1, LAMB2, LAMC1, LAMC3, LARGE1, LCA5, LDLR, LEF1, LEP, LFNG, LGR4, LHFPL2, LHX2, LIF, LIMK2, LMO7, LPCAT1,
LRAT, LRP5, LRP6, LYST, MAB21L1, MAB21L2, MAN2B1, MAP1B, MAP3K1, MARCKS, MARCKSL1, MCOLN1, MCPH1, MED1, MEGF10, MEGF11, MEIS1, MERTK, MFRP, MFSD8, MIB2, MITF, MKKS, MMP2, MMP7,
MMP9, MPP4, MRPL10, MSX2, MT-ND6, MTA1, MTERF4, MYD88, MYH10, MYO7A, NAGLU, NCAM1, NDP, NECTIN1, NECTIN3, NEUROD1, NGFR, NOS1AP, NOS2, NOS3, NOSTRIN, NPHP1, NPHP4, NR2E1, NR2E3,
NRARP, NRL, NRP1, NTN4, NTRK2, NTRK3, NXNL1, NXNL2, OAT, OPA1, OPA3, OPN1SW, OPN4, OPTC, OTX1, OTX2, PANK2, PANX1, PAX2, PAX6, PDCD1, PDE6A, PDE6B, PDE6C, PDE6G,
PDGFB, PDGFC, PDGFRB, PEDS1, PER2, PEX1, PFDN5, PHACTR4, PHYKPL, PIAS2, PIK3CA, PIK3CG, PIN1, PITX3, PKNOX1, PLAT, PLXNA2, PLXNA4, PMEL, POLG2, POMGNT1, POU4F2, PPARG, PPP1R13L, PPT1,
PRDM16, PRIMPOL, PRNP, PROM1, PROX1, PRPF3, PRPF31, PRPF8, PRPH2, PRSS56, PTF1A, PTGS2, PTPN13, PTPRF, PXDN, PYGO2, RAB23, RAF1, RAG1, RARB, RBP1, RBP3, RD3, RDH10, RDH12,
RDH13, RELN, RETREG3, RHO, RHOB, RHOJ, RLBP1, RNF169, ROCK2, ROM1, RORB, RP1, RP1L1, RPE65, RPGR, RPGRIP1, RPL24, RRAS2, RS1, RTBDN, RUNDC1, RXRA, RYBP, SAG, SAV1,
SAXO6, SCRIB, SDHC, SECISBP2, SEMA3E, SEMA4A, SEMA5B, SEMA6A, SERPINC1, SERPINF1, SETD4, SETMAR, SFRP2, SIRT1, SIX6, SLC1A1, SLC1A3, SLC24A5, SLC30A8, SLC35F6, SLC38A10, SLC4A3, SLC4A7, SLC6A6, SLC9A8,
SLX4, SMOC1, SOD1, SOD2, SORT1, SOX2, SPARC, SPNS2, SRSF4, SSTR1, SSTR2, STRA6, SV2B, TBC1D32, TCF4, TCF7L1, TENM2, TFAP2A, TFB1M, TGFA, TGFB2, THRB, TICAM1, TIMP3, TLR4,
TP53, TP53BP2, TRAPPC6A, TRIM2, TSFM, TSPAN12, TTC8, TTLL4, TTPA, TUB, TULP1, TYR, UBE3B, UCHL3, UNC119, USH1C, USH2A, VAX2, VEGFA, VLDLR, VPS33A, VSX1, VSX2, WHRN, XRCC5,
XXYLT1, YDJC, ZNF106, ZNF175

Link: http://www.informatics.jax.org/searches/Phat.cgi?id=MP:0002864
